# photoreceptor disc membrane

Organism: Danio rerio
Source: Gene Ontology annotations
Aspect: cellular component
Evidence codes: ISS sequence or structural similarity

Stack of disc membranes located inside a photoreceptor outer segment, and containing densely packed molecules of photoreceptor proteins that traverse the lipid bilayer. Disc membranes arise as evaginations of the ciliary membrane during the development of the outer segment and may or may not remain contiguous with the ciliary membrane.

Genes annotated directly (1):
- rho (rhodopsin): located in, ISS

Identifier: GO:0097381
Parent terms: is a organelle membrane; part of photoreceptor outer segment
